NFE2L1 (Homo sapiens): relations recorded in MSigDB transcription factor motif sets

NFE2L1 controls expression of AAK1; ABCA7; ABCB6; ABCC6; ABCF3; ABI3BP; ACO1; ADAM23; AHNAK; AIG1; AK5; AKIRIN2; ALDOB; ALKBH5; ALX4; ANGPT1; ANGPTL4; ANKS1B; ANP32E; AP1G1; ARF4; ARL6IP4; ARRDC3; ASAP2; ASPSCR1.
NFE2L1 controls expression of ATL1; ATP1B1; ATP2A3; BACH1; BAHD1; BARHL2; BAZ2A; BBLN; BCL6; BDNF; BEND4; BEST3; BLMH; BNIP3; BPIFA3; BRD2; BRD8; BSCL2; BTK; BUD31; C11orf58; C1orf122; C6orf62; C8orf82; CA14.
NFE2L1 controls expression of CA7; CACNB1; CACNG2; CADM1; CAMKK1; CAMSAP1; CASZ1; CAVIN2; CBX6; CBY2; CCDC80; CCND1; CCND2; CCR1; CD200R1; CD247; CD2AP; CDC37L1; CDC42SE1; CDC45; CDK9; CDKN2B; CDON; CDX1; CFAP161.
NFE2L1 controls expression of CFL2; CHD2; CIPC; CIRBP; CLCN5; CLIP2; CLIP3; CLSTN3; CLTC; CMAS; CNBP; CNTF; CNTLN; CNTN2; COL9A1; COLCA1; CPEB4; CPNE6; CPXM1; CPZ; CREB5; CREBBP; CREBZF; CRH; CRLS1.
NFE2L1 controls expression of CRYGN; CST7; CTNND1; CTSK; CUTA; CYB5D1; CYTOR; DCAF8; DCLK2; DDX17; DENND5A; DHDDS; DLG2; DLG3; DLL1; DLX3; DMD; DNAJC7; DOCK4; DRP2; DTNA; DTX2; DUSP13B; DUSP2; DYNC1I1.
NFE2L1 controls expression of DZANK1; E2F8; EAF1; EBF1; EBF2; ECM2; EDAR; EEF2; EFHD1; EIF4E; EIF5; ELAPOR1; ELF5; ELOA; EMB; EML3; EMSY; ENO1; ENTHD1; ESM1; ESR1; EXPH5; FABP4; FAF1; FAM83H.
NFE2L1 controls expression of FBLN2; FBXO2; FBXO36; FBXO44; FCHSD1; FGF1; FGF10; FGF11; FGF9; FHL2; FLNC; FMNL1; FN1; FOXG1; FOXP2; FTSJ3; GAB2; GABARAPL1; GADD45A; GADD45G; GAL3ST4; GALNS; GAPDH; GARIN1B; GAST.
NFE2L1 controls expression of GEMIN7; GK; GNAI1; GNG3; GOLM2; GPC4; GPD1; GPX1; GRIA1; GRIK3; GRK6; GRM7; GSC; GSTP1; HAGH; HAUS2; HDLBP; HEBP1; HECTD2; HEXIM1; HIC1; HINT1; HNF1A; HNRNPA0; HNRNPR.
NFE2L1 controls expression of HOXA3; HOXB3; HOXB8; HOXC6; HS3ST2; HSP90AB1; HSPA9; HSPB3; IGSF22; IL24; IL6; INCA1; IPO11; IQGAP1; IRX5; ITGAM; ITGB6; ITPRIP; JADE1; JAG1; JAKMIP2; JAZF1; JDP2; JMJD1C; KAT8.
NFE2L1 controls expression of KCNA1; KCNA6; KCNAB1; KCND1; KCNH3; KCNK12; KCTD4; KDELR2; KDM6A; KIF1B; KIF1C; KIFAP3; KLHL11; KLHL3; KRT13; KRT2; KRT27; KRT33B; KRT36; KTN1; LAMC1; LIN54; LINC00472; LINC02694; LINC03124.
NFE2L1 controls expression of LMAN1; LMBRD1; LNPK; LRP1; LRP1B; LRRC57; LRRTM3; LRRTM4; LTA; LURAP1L; LYPD1; LYVE1; MAGED1; MAP1A; MAP2; MAP2K5; MAP4; MAPK10; MAPK12; MAPK3; MAPT; MARCHF1; MB; MBNL2; MCAM.
NFE2L1 controls expression of MDGA2; MED13; MED19; METTL2A; METTL2B; METTL6; MIA2; MID2; MINK1; MIR22HG; MIR9-1HG; MITF; MLLT11; MMP9; MNT; MPV17; MTMR4; MUCL3; MYH13; MYL3; MYO1C; MYOC; MYT1; NAA38; NABP2.
NFE2L1 controls expression of NANOS1; NAP1L2; NAP1L5; NCKAP5; NDST4; NDUFC1; NECAB3; NEDD9; NIPBL; NKIRAS2; NLGN2; NME1; NR2F1; NR6A1; NREP; NRG1; NRP1; NRXN2; NTPCR; NTRK3; NUDT10; NUDT11; NUP54; OMG; OR10A5.
NFE2L1 controls expression of OSBP; OSER1; OSTC; P2RX6; PADI4; PAFAH1B1; PAGR1; PAX2; PAX7; PCDHAC2; PCSK2; PCSK5; PCYT1B; PDAP1; PDE4D; PDZD2; PEX5L; PFKFB1; PHF21A; PHF23; PHLPP1; PI16; PIK3C2B; PIM1; PKLR.
NFE2L1 controls expression of PLEC; PLEKHG6; PLEKHH3; PLPPR2; POP1; POU2F1; POU3F4; PPARG; PPIE; PPM1A; PPP2CA; PPP2R2B; PRDM1; PRG4; PRR7; PSMA1; PSMB1; PSMB2; PSMC5; PSMD11; PSMD7; PSMD8; PTCH1; PTGES2; PTGES3.
NFE2L1 controls expression of PTPRN; PTRH2; RAB22A; RAB5IF; RAB6A; RABGGTB; RAG1; RAN; RARA; RARG; RASAL1; RBBP7; RBFOX1; RBM3; RBM39; RBP5; RFTN2; RHO; RHOG; RIDA; RIMS2; RIT1; RLIM; RNF128; RNF13.
NFE2L1 controls expression of RNF182; ROM1; RPL23; RPS6KA3; RSPO2; RSRC1; RYR1; S1PR1; SAMD12; SAMD7; SAT1; SATB2; SEC23A; SEC24D; SEL1L; SEL1L3; SEPTIN9; SERPINB5; SERTAD4; SGIP1; SGMS1; SHISA6; SIM1; SIX6; SKIDA1.
NFE2L1 controls expression of SLC16A6; SLC22A18; SLC22A18AS; SLC25A51; SLC35B1; SLC3A2; SLC41A2; SLC4A3; SLC6A5; SLC7A8; SLC8A3; SLITRK2; SLTM; SMARCA2; SMARCD3; SMOX; SMPX; SNCB; SNTB2; SNX10; SOBP; SORBS1; SOX5; SPAG9; SPARCL1.
NFE2L1 controls expression of SPATS2; SPEG; SPTLC2; SQSTM1; SRCIN1; SRPK2; SRSF6; SSR1; ST13P4; STAG2; STAT3; STMN2; SUMO2; SUMO4; SUPT16H; SYNPR; SYNRG; SYT2; SZT2; TANGO2; TBL1X; TBL1Y; TBP; TBXAS1; TENT5A.
NFE2L1 controls expression of TEX44; TFAP2D; TFDP2; TFEC; TGFB3; THBS1; TIMM17A; TINAG; TLK1; TLL1; TLR8; TLX3; TMCC1; TMEM263; TMEM47; TMX2; TNFAIP1; TNR; TNRC6A; TOB1; TOMM40L; TOMM70; TOX2; TPM3; TREML2.
NFE2L1 controls expression of TSPAN13; TSPAN17; TTLL7; TUBA1C; TUBA4A; TUBA4B; TUT1; TXNL1; TXNRD1; TYRO3; UBE2A; UBE2B; UBE2D1; UBE2E3; UBE2K; UBR1; UBXN10; UCHL1; UFD1; UGT2B10; UNKL; USP34; VASP; VCP; VMP1.
NFE2L1 controls expression of VPS26A; VPS45; WDFY3; WDFY3-AS2; WDR20; WDR81; YWHAG; ZBTB12; ZBTB37; ZDHHC21; ZFHX4; ZFR; ZHX2; ZIC4; ZNF185; ZNF296; ZNF582; ZNF710; ZSWIM8.
NFE2L1 has its expression controlled by EGR4; ESRRA; LEF1; PAX4; SP1; SREBF1; SRY; TCF12; TP53; YY1.